GO0032592 integral to mitochondrial membrane
Mus musculus, miEAA, miRWalk GO mature

microRNAs (2):
mmu-miR-26a-5p, mmu-miR-362-5p
